Familial Thoracic Aortic Aneurysm 12
Rattus norvegicus, Rat Genome Database disease ontology annotations

A familial thoracic aortic aneurysm caused by heterozygous mutation in the THSD4 gene on chromosome 15q23.

Identifier: DOID:9008628
Synonyms: AAT12; THSD4-RELATED CONDITION
Parent terms: is a thoracic aortic aneurysm
Evidence codes: ISO sequence orthology

Genes annotated directly (1):
- Thsd4 (thrombospondin type 1 domain containing 4): ISO from OMIM; ISO from ClinVar PMID:25741868
